Organism: Homo sapiens
Source: Enrichr library Orphanet Augmented 2021
Set type: genes associated with a disease
Resource: http://www.orphadata.org/

Genes (103):
- ATR (ATR checkpoint kinase)
- DMXL1 (Dmx like 1)
- BMS1P2 (BMS1 pseudogene 2)
- NPM1P26 (nucleophosmin 1 pseudogene 26)
- LINC01347 (long independently transcribed non-coding RNA 1347)
- SPICE1 (spindle and centriole associated protein 1)
- RBM15 (RNA binding motif protein 15)
- RALGAPA1P1 (RALGAPA1 pseudogene 1)
- ERCC8 (ERCC excision repair 8, CSA ubiquitin ligase complex subunit)
- EDRF1 (erythroid differentiation regulatory factor 1)
- ZNF451 (zinc finger protein 451)
- ZNF460 (zinc finger protein 460)
- ZNF490 (zinc finger protein 490)
- KDM5A (lysine demethylase 5A)
- BTAF1 (B-TFIID TATA-box binding protein associated factor 1)
- LATS1 (large tumor suppressor kinase 1)
- CEP295 (centrosomal protein 295)
- BDP1 (BDP1 general transcription factor IIIB subunit)
- MCM9 (minichromosome maintenance 9 homologous recombination repair factor)
- KIAA0586 (KIAA0586)
- TRPM7 (transient receptor potential cation channel subfamily M member 7)
- CEP192 (centrosomal protein 192)
- BMS1P4 (BMS1 pseudogene 4)
- AFG2A (AAA ATPase AFG2A)
- ERCC6 (ERCC excision repair 6, chromatin remodeling factor)
- RBM12B (RNA binding motif protein 12B)
- ZNF699 (zinc finger protein 699)
- SMG1P5 (SMG1 pseudogene 5)
- MGA (MAX dimerization protein MGA)
- AP4E1 (adaptor related protein complex 4 subunit epsilon 1)
- ZNF283 (zinc finger protein 283)
- WRN (WRN RecQ like helicase)
- ZBED6 (zinc finger BED-type containing 6)
- RNF169 (ring finger protein 169)
- BIRC6 (baculoviral IAP repeat containing 6)
- ATAD2B (ATPase family AAA domain containing 2B)
- PPIP5K2 (diphosphoinositol pentakisphosphate kinase 2)
- DDX50P1 (DEAD-box helicase 50 pseudogene 1)
- ZNF852 (zinc finger protein 852)
- SLC60A2 (solute carrier family 60 member 2)
- ZNF236 (zinc finger protein 236)
- ZFX (zinc finger protein X-linked)
- RAPGEF6 (Rap guanine nucleotide exchange factor 6)
- SMG1P1 (SMG1 pseudogene 1)
- SMG1 (SMG1 nonsense mediated mRNA decay associated PI3K related kinase)
- ZNF543 (zinc finger protein 543)
- NPAT (nuclear protein, coactivator of histone transcription)
- UBR1 (ubiquitin protein ligase E3 component n-recognin 1)
- FANCM (FA complementation group M)
- ZNF573 (zinc finger protein 573)
- SMG1P4 (SMG1 pseudogene 4)
- USP37 (ubiquitin specific peptidase 37)
- ZBTB11 (zinc finger and BTB domain containing 11)
- LTN1 (listerin E3 ubiquitin protein ligase 1)
- TMEM161B (transmembrane protein 161B)
- PIKFYVE (phosphoinositide kinase, FYVE-type zinc finger containing)
- ATM (ATM serine/threonine kinase)
- ZNF805 (zinc finger protein 805)
- PFN1P2 (profilin 1 pseudogene 2)
- USP45 (ubiquitin specific peptidase 45)
- TIMM23B (translocase of inner mitochondrial membrane 23 homolog B)
- ZNF407 (zinc finger protein 407)
- PUS7L (pseudouridine synthase 7 like)
- UVSSA (UV stimulated scaffold protein A)
- TAF1 (TATA-box binding protein associated factor 1)
- HELZ (helicase with zinc finger)
- TAS2R30 (taste 2 receptor member 30)
- ZNF674 (zinc finger protein 674)
- TBC1D32 (TBC1 domain family member 32)
- GDAP2 (ganglioside induced differentiation associated protein 2)
- ZNF484 (zinc finger protein 484)
- SMG1P6 (SMG1 pseudogene 6)
- ERCC6L2 (ERCC excision repair 6 like 2)
- RIF1 (replication timing regulatory factor 1)
- SHPRH (SNF2 histone linker PHD RING helicase)
- ZNF587B (zinc finger protein 587B)
- CEP350 (centrosomal protein 350)
- POMK (protein O-mannose kinase)
- ZNF124 (zinc finger protein 124)
- KIF27 (kinesin family member 27)
- AC092881
- BMS1P1 (BMS1 pseudogene 1)
- GPATCH2L (G-patch domain containing 2 like)
- ARID2 (AT-rich interaction domain 2)
- PARGP1 (PARG pseudogene 1)
- TYW5 (tRNA-yW synthesizing protein 5)
- ZNF81 (zinc finger protein 81)
- VPS13B (vacuolar protein sorting 13 homolog B)
- KIAA0825 (KIAA0825)
- SMG1P3 (SMG1 pseudogene 3)
- ATP5PDP4 (ATP synthase peripheral stalk subunit d pseudogene 4)
- EBLN2 (endogenous Bornavirus like nucleoprotein 2)
- VTI1A (vesicle transport through interaction with t-SNAREs 1A)
- CEP152 (centrosomal protein 152)
- ALG11 (ALG11 alpha-1,2-mannosyltransferase)
- ZNF417 (zinc finger protein 417)
- ZNF624 (zinc finger protein 624)
- GCNT7 (glucosaminyl (N-acetyl) transferase family member 7)
- CEP135 (centrosomal protein 135)
- TMPPE (transmembrane protein with metallophosphoesterase domain)
- KLHL11 (kelch like family member 11)
- ZNF782 (zinc finger protein 782)
- CHD1 (chromodomain helicase DNA binding protein 1)

Gene set: UV-sensitive syndrome ORPHA:178338
